Organism: Sus scrofa
Source: Gene Ontology annotations
Aspect: molecular function
Evidence codes: IBA biological aspect of ancestor; IEA electronic annotation

Genes annotated directly (2):
- GPX3 (glutathione peroxidase 3): enables, IBA; IEA
- SELENBP1: enables, IEA

GO term: selenium binding
Binding to a selenium (Se) ion.
Identifier: GO:0008430
Parent terms: is a small molecule binding
